microRNA set: positive regulation of mesodermal cell fate specification (GO:0048337)
Species: Homo sapiens
Database: miEAA, GO Annotations indirect mature

microRNAs (8):
- hsa-miR-15a-5p
- hsa-miR-16-5p
- hsa-miR-128-3p
- hsa-miR-128-1-5p
- hsa-miR-491-5p
- hsa-miR-132-3p
- hsa-miR-181a-5p
- hsa-miR-103a-3p
